Organism: Homo sapiens
Source: MSigDB 2026.2.Hs, GO cellular component

Members (5):
- SNX32 (sorting nexin 32)
- SNX6 (sorting nexin 6)
- SNX1 (sorting nexin 1)
- SNX5 (sorting nexin 5)
- SNX2 (sorting nexin 2)

Gene set: GOCC_RETROMER_TUBULATION_COMPLEX
retromer, tubulation complex
Exact source: GO:0030905
